Organism: Drosophila melanogaster
Source: FlyEnrichr library GO Biological Process GeneRIF Predicted zscore
Set type: genes predicted for the term from their co-expression with genes already linked to it

Genes (69):
- Apc2 (Adenomatous polyposis coli 2)
- aph-1 (anterior pharynx defective 1)
- Art1 (Arginine methyltransferase 1)
- atms (antimeros)
- aurB (aurora B)
- BEAF-32 (Boundary element-associated factor of 32kD)
- beta4GalNAcTB (beta1,4-N-acetylgalactosaminyltransferase B)
- borr (borealin-related)
- Bub3 (Bub3)
- Caf1-55 (Chromatin assembly factor 1, p55 subunit)
- cav (caravaggio)
- Cdc6 (Cell division cycle 6)
- Cdk1 (Cyclin-dependent kinase 1)
- CSN1b (COP9 signalosome subunit 1b)
- CSN3 (COP9 signalosome subunit 3)
- CSN6 (COP9 signalosome subunit 6)
- Ctps (CTP synthase)
- CycC (Cyclin C)
- Drice (Death related ICE-like caspase)
- ea (easter)
- elgi (early girl)
- gammaTub23C (gamma-Tubulin at 23C)
- GILT1 (Gamma-interferon-inducible lysosomal thiol reductase 1)
- grau (grauzone)
- Grip75 (Grip75)
- GstO2 (Glutathione S transferase O2)
- HDAC3 (Histone deacetylase 3)
- Hel25E (Helicase at 25E)
- HP1c (Heterochromatin Protein 1c)
- Hpf1 (Histone PARylation factor 1)
- Hus1-like (Hus1-like)
- icln (icln)
- ix (intersex)
- JMJD6 (Jumonji domain containing 6)
- Kap-alpha3 (karyopherin alpha3)
- Kdm4A (Lysine demethylase 4A)
- M1BP (Motif 1 Binding Protein)
- mago (mago nashi)
- MRG15 (MORF-related gene 15)
- mTTF (mitochondrial transcription termination factor)
- Nedd8 (Nedd8 ubiquitin like modifier)
- Nlp (Nucleoplasmin)
- Nxt1 (NTF2-related export protein 1)
- O-fut1 (O-fucosyltransferase 1)
- Panx (Panoramix)
- pch2 (pachytene checkpoint 2)
- Pfdn2 (Prefoldin 2)
- Pgam5 (Phosphoglycerate mutase 5)
- polo (polo)
- pont (pontin)
- Psf2 (Partner of Sld Five 2)
- r2d2 (r2d2)
- Ref1 (RNA and export factor binding protein 1)
- rumi (rumi)
- Sce (Sex combs extra)
- SkpA (SKP1-related A)
- slx1 (nuclease slx1)
- Smn (survival motor neuron)
- Snr1 (Snf5-related 1)
- Spc25 (Spc25)
- Stim (Stromal interaction molecule)
- Su(fu) (Suppressor of fused)
- sub (subito)
- Tctp (Translationally controlled tumor protein)
- TFAM (mitochondrial transcription factor A)
- Torsin (torsin)
- Uba2 (Ubiquitin-like activating enzyme 2)
- Wdr82 (WD repeat domain 82)
- wls (wntless)

Gene set: uracil catabolic process (GO:0006212)
